Organism: Arabidopsis thaliana
Source: AGRIS AtRegNet (part 2 of 3)

DAP-seq targets, PMID 27203113, continued:
LPR2, BSK7, SOBIR1, AT1G78330, FASS, AT4G12490, AT1G69950, ILA, XGD1, RABA1b, NSI, PDV2, AT5G59680, OCT6, AT1G33612, AT2G01818, ABCG13, ASHH3, AT4G08351, EMB975, ATML1, AT5G50805, AT4G17565, ATMYC1, MIOX1,
AT2G36440, GSA1, AT1G74370, AT5G57010, MYB83, AT5G45660, AT3G44096, AT2G45840, AT2G04865, AT3G60760, MVP1, AT2G35910, AT1G47900, AT4G39870, KCS12, AT1G68935, AT5G23700, ALG12, AT5G37790, SOM, ABCG43, PERK3, AT4G09190, AT2G40600, MYB23,
AT2G07280, AT4G22990, PPC1, PGL1, GATA5, GLY3, AT4G11320, AT2G25740, AT1G13750, AT1G09665, CLE1, AT5G25615, AT4G15270, SYP121, AT5G55056, SRO5, PP2C5, AT3G28350, AT1G80440, AT1G55690, PSKR1, LAF1, UGT74D1, XTH30, AT2G16270,
AT1G76994, ATG8H, AT3G57250, RANGAP2, G18E, AT3G11310, PERK2, AT1G45760, AT5G46720, AL4, Kin3, AT1G24733, AT5G67220, AT1G78915, CR4, AT1G71950, CYCB1;5, HDG4, AT5G59260, AT1G70550, CAMBP25, AT3G58370, AT3G22540, AT4G21950, AT3G45330,
LAZ1, AT5G15270, AT1G49870, AT3G04220, BLH3, CID12, AT5G28288, AT1G79620, DUF9, TBL7, AT1G27200, AT5G42330, SCI1, CAD6, AT5G25050, AT4G07475, AT4G11940, AT5G37442, AT1G06700, AT2G20562, HAP6, AT5G04550, LHCB4.3, SCPL15, AT3G59260,
AT4G09830, CRL2, AT3G53270, AT4G32390, CYP79B2, SULTR4;1, PLDALPHA3, BGAL1, CYP96A13, AT2G45530, AT2G40205, AT5G05025, EXPA8, AT1G01930, AT5G27705, AT2G16290, AT5G65220, WRKY10, MLO8, LCR17, PPX2, ROPGEF12, AT5G11880, RBP47C', NF-YA2,
NHL2, SYP32, AT5G66455, AT4G06474, NAC047, LSH4, AT3G43826, OFP15, WAKL4, AT5G17960, PUM11, AT5G28830, AT1G33102, AT5G53030, AT1G51860, AT4G16355, AT1G26940, AT5G57210, RGA1, TOC64-III, TAF8, TOPP8, AT2G44940, CKX2, PUB29,
AT3G25510, TPP, LCR47, NAC102, AT1G30860, ADSS, AT4G19970, PSY1, YLMG1-1, ABCI17, SVL5, ABCA10, AT1G08210, AT2G31240, AT4G32215, PI4K GAMMA 1, AT2G15300, AT1G60970, AT4G22470, AT5G37072, AT3G12950, NAC016, AT5G55100, PLDBETA2, CPK5,
NIR1, RHA1B, FKF1, AT1G52670, NGA3, AT3G20610, GGPS4, AT1G18940, MRPL11, AT1G32780, AT1G26200, MIR852, RD21A, PEX11D, AT5G47700, PLS, APEM9, AT4G23680, AT2G43140, AT3G07920, NUB, AT5G16170, AT1G14010, 2-Cys Prx B, AT5G03490,
AT4G17700, CYP81F3, AT4G30150, NIA1, HYH, RLP16, MYB2, CYP709B1, PD1, AT5G44585, AT2G31810, AT2G28770, JOSL, AT2G22460, AGB1, CLA1, CHX9, GAPCP-2, DRD1, AT4G27660, ML4, AT3G14470, AT4G39420, AT3G58220, PMEAMT,
AT1G67510, AT1G73850, RWA1, AT5G02930, 4CL1, AT4G36550, AT5G27950, AT1G10280, AT5G21280, AT1G61460, AKN2, GONST4, AT1G13820, AT4G24970, AT3G24570, AT3G47830, AT1G30757, PUB38, RABA5E, AT4G09300, GRP2B, AT3G61950, AT5G57565, AT5G06740, IWS1,
AT1G68940, AT3G57640, AT5G48420, AT5G57710, AT1G41790, AT1G07870, ZAC, PUB39, AT2G24735, AT4G25510, AT1G73440, AT3G57200, AT1G79870, APK, ADNT1, AT4G01516, AT5G41020, AT1G73230, AT2G31018, cPT1, AT5G24600, LINC4, MYB29, AT3G62840, MYB70,
AT2G02103, AT2G28605, RTL2, LBD35, AT4G17440, AT4G15720, LUH, AT1G73885, OFP13, AT1G53380, PMT6, AT3G05150, AT2G32520, AT4G14385, NF-YB2, RUP2, AT3G62570, STP7, GA2OX5, AT5G37540, AT1G56020, ABCC3, PRL1, ALAAT2, AT3G07190,
AT3G26115, SYP131, AT5G55132, VLN4, AT5G29060, AT4G27560, PSAL, AT1G68735, AT1G77910, EXO70H7, AT4G17100, AT2G41342, AT2G41160, AT2G19250, CBL1, AT4G32285, AT5G35910, AT5G34832, AT3G61770, AT4G22840, COL5, BHLH101, AT5G50090, WRKY40, AT3G23190,
AT3G62110, GSA2, AT2G25520, TBL10, AT1G52330, AT2G05133, AT1G50130, Cand6, IPS1, AT4G36700, AT5G10770, HDG3, AT1G70780, AT3G14430, CYP710A1, AT3G15700, AT5G59670, HDA9, AT2G11320, AT2G15815, AT4G33985, NAC052, AT3G52535, AT2G04495, AT3G30718,
AT1G17147, TIC, AT2G04850, ZIP5, AT1G77780, AT4G24530, AT2G02210, RS3, AT1G23510, AT3G12870, LARP1c, AT3G54750, Cand3, HRB1, PUB26, AT2G30820, AT5G15820, AT4G35690, AT3G54500, AT2G31370, AT5G16900, GPX5, AT1G14570, AT5G38030, AT1G11230,
AT5G54240, AT3G11590, AT2G09795, ALP, AT2G01260, AT3G56750, PLT1, AT5G55180, MYB39, ARL2, MYB11, AT3G58940, AT4G08750, AT4G33770, ARFB1C, AT1G21580, AT5G18210, AT3G53950, AT2G26690, AT5G01225, BFT, AT5G47950, MRD1, AT1G53163, AT1G11730,
AT2G33847, TBL37, UGT85A3, AT3G50800, AT5G66490, LEA14, AT3G17780, HDG1, AT2G14850, AT1G24440, AT4G16260, AT2G04490, AT4G18630, AT5G36160, AT5G65380, SUMO3, AT4G00005, WRKY29, AT5G62150, LBD41, CYP76G1, BZO2H1, HMGS, AT3G04300, TT2,
MAMI, AT1G49230, AT1G36700, AT3G44280, SEC5A, SAP10, AT4G14450, RLP29, AT3G08870, ACR6, AT4G25070, AT5G05430, AT3G21351, CMPG1, AT3G04750, AT1G62370, AT1G19020, AT3G29520, AT2G42690, AT3G46070, CAT6, ATMND1, AT4G14500, AT3G61560, AT5G64342,
AT1G68620, PPK1, AT3G26147, AT4G21902, RLP34, CLE18, LPPepsilon1, CBP60G, WRKY30, SVL2, AT2G16210, AT3G60260, AT1G48625, AT5G59662, BPM1, SAY1, FACT, AT1G34044, TRM4, AGP18, AT1G68680, ATHM2, AT1G22651, AT4G14240, Y14,
RGS1, SUVR2, AT5G46080, AT5G25600, AT2G46535, AT4G02660, AT1G26850, AT3G32904, RLP2, AT2G44925, AT3G21470, AT1G32928, AT4G38790, RIC10, RS41, LHCA4, AT2G23210, HB1, AT5G22050, DIN2, AT3G46280, RGXT2, AT1G19330, AGL20, AT4G27852,
AT1G76780, AT1G07220, AT1G63470, PAP2, AT1G49390, MAP65-2, AT4G00356, AT5G51340, AT2G26380, TAP46, IDD11, AT2G16870, AT3G58090, AT2G01410, PMT1, PGGT-I, AT2G38100, AT2G35360, AT1G28680, AT3G45910, AT1G11670, FMO GS-OX4, AT2G21020, AT4G08347, RPS6,
AT1G51790, RR1, CAX2, AT5G54370, TPX1, TLP4, AT2G34740, GLX2-4, AT1G08940, AT3G03440, AT3G45620, AT3G50380, AT3G50140, SPHK2, ROXY2, ESP, AT4G33310, AT5G06125, AT5G33382, AT1G28695, GSO1, AT1G05540, EFE, AT1G16560, CYP81K2,
AT1G53080, ESE2, AT3G02420, AT4G09875, AT2G38010, GPX8, RFC3, AT4G29548, AT1G28900, BIGYIN, CYP705A20, AT4G01110, AT1G33900, AT5G19930, AT1G78995, AT3G50200, KCS19, AT3G44100, EC1.4, AT3G05755, AT3G60860, AT1G10340, AT3G19850, MUB2, CB5-A,
AT1G15670, AT2G02060, RR3, AT1G21160, AT2G34990, AT2G39640, AT5G58820, ATMAP65-6, c-NAD-MDH1, AT2G05360, AT1G26690, AT4G28990, AT2G32150, PRX52, RLP18, AT1G67060, AT3G61962, AT1G01180, AT4G04200, PFA-DSP5, RLP23, AT5G44568, CSLA11, AT3G30835, UBP7,
LYK4, RBE, IDH1, AT3G29773, AT4G28410, ABF4, AT1G29030, AT1G32172, AT5G47570, HVA22K, AT1G45063, AT3G57980, AT1G23037, AT3G07570, AGP6, POR, AT3G03826, AT1G30660, ECT7, VSR6, ckl4, PUB25, AT3G11930, AT2G02870, AT4G01700,
AT4G40065, LARP6a, AT5G23903, ALMT12, TGG3, AT1G27210, CCB4, ARPC1A, AT5G66890, PHB3, SUVR1, AT5G12010, AT1G51200, FOLT1, AT1G07473, AT3G62780, AT1G06240, AT3G57280, AT5G23155, RID2, HAM3, AT3G55940, AT3G20270, PHYB, AT1G20380,
SCPL45, AT4G36120, DREB2C, XTH20, SEH, AT3G50640, AT1G73655, ARR4, AKINBETA1, AT1G42380, AT1G28640, TRI, AT4G36230, AHL20, AT3G62280, NIP1;2, RAP2.7, AT1G50910, AT3G20510, AT5G42050, MYB63, AT1G14230, AT2G05635, AT4G11340, AT5G66530,
AT5G07430, AT2G45630, AT1G74360, GSTU6, AT4G34150, AT5G39450, EMB2788, JAZ1, NAGK, AT3G07750, AGL26, AT5G38610, FHY1, AT3G06620, YLS2, ARF9, PUM25, DET3, CYP78A5, AT2G40260, AT1G28400, AT5G27495, AT3G61270, AT3G43180, AT4G37560,
AT2G33420, AT2G29000, AT3G51670, EXPA17, AT2G42835, ACS1, AT3G48080, MSI2, AT3G28850, AT2G20110, TOP1BETA, AT5G49470, MGD1, AT3G10750, CRK2, AT5G67540, CYP96A3, MYB61, MUM4, AT5G44940, AT5G40860, AT2G37220, AT5G64850, rps15ae, AT3G60480,
LON2, scpl26, MAPKKK18, BRIZ1, SLK1, AT5G24352, MAP65-1, ABCF1, AT1G26680, RABC2A, AT1G70430, AT4G22285, GATA1, AT1G32970, AT3G57400, AT3G27425, NUDX25, AT5G65650, AT4G33730, AT3G07300, OASA2, AT3G47800, AT1G68110, AT1G76970, AT2G43690,
AT3G27416, AT4G33870, KUF1, AT5G05310, AT4G12840, AT5G16950, CIP111, AT2G14880, AT5G24390, AT3G09080, AT4G24320, AT1G12244, AT3G49370, PAT1, AT3G28157, AT1G47880, AT1G67900, SOS1, ERS1, CBL7, TCP20, SPS2, AT3G21940, FDM4, AMT2,
AT3G28940, HB16, AT1G66910, AT3G61010, MMD1, SBT3.5, LBD1, ZPR1, GMD1, ABF2, AT5G05350, PDE149, SDG4, AT5G60966, AT1G50380, AT5G64460, RFO1, GSTF2, AT5G17630, AT5G57500, CLPP4, AT4G09870, MYA2, FRO2, AT5G11242,
AT1G77650, AT1G54500, EXO70H1, AT3G20380, RALFL27, AT2G31130, ABCF4, AT3G20975, AT1G22200, AT5G49770, MSL9, AT3G53040, AT3G25870, AT3G49140, LOG3, AT4G24130, AT1G11145, CPISCA, AXR1, AT4G28890, AT3G47380, AT3G47150, HRS1, AT4G18460, AT3G25490,
CINV1, PBCP, AT1G03660, EMB2271, ABCG29, AT5G25860, AT1G66930, RPS2, AT1G33440, CK1, AT4G17430, AT2G33509, LOG8, AAP4, AT1G52540, CRB, AT1G30780, UCH3, AT3G44240, ABA2, HAT3, AT5G03795, VIP4, LAC3, AT3G32917,
AT2G36670, CSN6B, AT1G04425, AT4G08395, AT5G11500, DFR, AT3G17520, DAN1, ATI1, BXL3, ATL5, XRN4, AT5G38260, I-2, PHT1;9, AT2G38304, AT5G61940, AT3G46990, HEMA3, LCR50, AT5G65166, AT1G55265, CAD1, AT5G39430, AT1G66830,
PLL4, LPPepsilon2, AT3G09030, AT5G43040, OFP4, AT1G57790, AT5G11560, AT4G03165, AT2G18740, BSK9, AT1G05700, AT1G11280, VCL1, AT5G64541, TH9, AT2G30480, AT1G19450, AT5G25040, CRK28, AT5G23430, ABCC1, ATWHY2, AT1G66450, AT1G52780, AT1G28840,
CYCA2;3, CRK6, AT1G60320, ICK6, IOS1, AT5G41100, AT1G05380, MEK1, AT2G42110, IPT1, AT1G03390, RKL1, AT5G27770, AT1G09390, AT5G02710, Nek7, AT5G35610, AT1G71170, AT5G42320, EARLI1, AT3G25597, PDR2, AT3G18930, TKI1, ACS,
AT5G41835, ACA9, AT1G43030, WOX10, AT1G33850, AT4G24310, AT5G26220, AT5G45200, DL1, AT5G59070, AT1G15930, PP2-A8, PSK4, AT3G03920, AT5G66930, CRR6, CER3, BEH1, MIR778, AT3G29690, AT2G26470, GATA13, AT5G61470, AT5G48540, CYP83B1,
AT1G74280, HSL1, AT1G22410, AT5G48140, ACS2, AT2G34380, AT3G56550, SOL1, AT4G19930, AT4G18660, AT5G50740, PES2, AT5G63370, PRS3, KEA6, UPB1, AT3G63320, AT5G67630, GAD5, AT4G01170, AT4G08570, AT2G01220, ADR1, AT1G74120, EMB3147,
AT5G14210, LOX4, AT2G04090, AT2G20921, AT5G07910, AT2G21460, AT5G23850, AT1G66310, WES1, AL3, AT5G61345, AT3G48200, AMT1;1, AT3G07030, TPPB, AT1G17860, AT4G40020, AT3G22180, AT3G17365, RR21, EXL4, HB24, AT1G21060, AT2G15690, AT5G11090,
ENP, AT3G42783, AT5G47150, AT5G25920, ty2, AT1G61150, AMY1, CRK14, AT1G09750, RALFL26, ABCB7, AT5G07215, AT2G14635, AT3G46260, ATL2, AT5G54710, UPS1, AT1G67910, BPC7, AT3G10720, AT5G28580, REV3, LON3, AT5G03380, AT3G54980,
GA2OX8, AT1G66710, SAE2, RIC7, AT4G11900, VPS26A, AT5G43410, AT1G11330, AT5G35339, AT4G03010, AT4G16195, AT1G61050, AT1G59770, AT1G77095, ABCB17, NAXT1, RBOH F, MYB116, AT5G53380, HB-8, AT2G10960, AT1G67310, AT5G35207, AT5G09672, HAG1,
CYP705A18, RS31, AT4G03113, AT2G42760, IQD6, AT1G27921, NUDT18, AT2G43480, CPK13, AT3G45440, EDA39, AT1G17230, NEK6, ASML2, AT5G53230, AT3G62220, AT4G13840, AT1G15740, LBD14, AT2G41810, DUR3, AT3G33030, AT4G26480, AT1G74440, LAC7,
AT2G26695, AT1G53120, AT1G74610, AT1G51920, MYB64, JP630, AT3G02510, AT1G17300, PR-1-LIKE, FBA7, AT5G39390, AT3G03990, IAR1, ECA3, AT2G14878, PMR6, BT2, AT4G15670, PA200, AT5G54300, PIE1, AT1G77765, AT2G09800, AT3G19780, BI1,
AT5G03495, IDL2, AT1G55450, AT4G22980, UBC23, KCO5, AT1G10020, PMD2, AT3G25030, LOX1, RPL23AB, GTR1, AT1G70160, AT2G31670, AT4G34480, AT3G53668, CGLD27, AT3G30120, EER4, BEE3, AT1G18900, AT1G21370, AT3G44093, AT3G44150, RABG3c,
AT2G02730, GLP5, AT4G30872, HB18, AT1G69550, ACS8, HAC1, AT4G24160, AT4G08039, AT3G45420, CCoAOMT1, AT5G13655, AT1G17490, AT5G09290, AT1G31983, AT4G16630, AT4G40011, UMAMIT32, AT1G34050, AT3G09405, RMA2, AT5G48860, TPK1, BGLU24, PATL1,
AT2G07500, AT4G08540, AT4G21926, AT2G03955, AT1G31274, AT2G32220, ATHAL3B, AT1G11572, AT2G25355, SLAH4, TLP1, AT2G14160, AT5G41670, SEC, AT3G12910, RR24, PERK9, AT1G60400, AT3G47590, TRX2, MYB12, AT2G47200, AT4G10925, E2F3, CST,
PHR2, CDS4, WRKY35, ECIP1, AT3G47110, SK41, AT5G27020, CPK26, 4CL5, AT5G11550, EXPA25, AT3G53380, AT3G62080, AT4G32375, PSY1R, GSTU11, UBC33, AT5G53540, AT1G22767, RUS5, ERD7, AT3G05950, ABCG34, AT4G35370, MUB4,
AGL42, AT1G31355, ZTL, AT2G36580, emb2739, NP3, AT1G49790, AT1G56460, AT1G10330, AT5MAT, AT1G73970, WRKY71, CRK15, IAGLU, HIPP25, AT1G80690, AT4G33100, AT4G33910, AT5G39000, AGD6, AT1G55880, AT5G14050, F8H, AT1G50890, AT5G25280,
AT5G14520, AT5G13590, AT1G12667, AT1G22420, PIRL3, AT5G54620, AT4G28800, AT4G22610, AT5G05090, AT1G03890, AT5G02890, AT1G78840, AT1G04171, AT3G59470, AT4G30910, G6PD2, AT1G65940, AT1G55830, CDT1A, AT5G62890, AT1G30720, AT1G76405, MYB1, HVA22F, LSF1,
AT1G33880, AGP11, AT4G14290, TCP15, FLA17, MAC3B, SLY2, sks12, AT1G05140, AT3G61280, SSP4, AT3G15120, AT2G04740, AT3G56870, AT1G74290, PDE337, HAT9, AT3G55790, AT4G21650, AT1G05450, AT1G54955, AT1G05170, AT3G13950, AT3G29220, EB1B,
PRN, AT1G23000, AT5G47740, GSTT3, MYB73, AT4G38660, AT1G27285, AT4G35110, AT2G36860, AT2G28570, CYP82G1, HAC12, AT4G02940, AT1G02380, AT3G03855, AT3G46370, AT2G15840, AT1G63860, AT3G14740, AT2G05970, AT3G57750, NARA5, AT5G14700, MAP70-3, AT3G01850,
AT4G26550, PHOS34, AT1G75670, ABCG5, ARSK1, AT2G15020, AT3G09735, AT2G14760, AT1G64035, AT3G11720, EMB2654, SOG1, AT1G21000, MYB57, CYP89A5, AT4G15053, AT2G02630, NGA1, MYB31, AT5G62760, PGAZAT, AT2G38870, AT1G80930, AT1G67570, PRP1,
AT1G51300, IRX14-L, AT5G14330, AT3G13898, AT4G04296, AT3G13070, AT4G35733, AT5G62970, LAF3, AT1G51850, SEC61 BETA, AT3G13437, AT5G10530, AT5G15740, PIL5, AT5G23100, AT3G16510, DOT3, AT1G34750, AT2G23950, AT5G18840, VRN1, AT5G18900, AT1G15830, AT1G25460,
AT2G44220, AT2G04036, AT5G13225, AT5G44900, SNX2b, FIM1, IAA29, AT1G70782, AT1G77520, SOFL1, AT5G53620, AT3G58420, AT3G61810, AT3G10760, AT1G23201, AT4G29780, AT5G11225, AT4G01870, IGMT1, AT2G38350, BG1, AT3G51890, AT2G27630, SCN1, AT2G39160,
AT5G34770, AT5G40310, AT5G01732, DRB5, AT3G42360, DUO1, AT4G12410, AT3G58630, IQD25, AT1G55045, HMT-1, AT1G18070, RHS16, AT3G52030, CSA1, SULTR3;5, AT1G08050, AT3G61390, ATRER1C1, DAR6, AT1G26270, GSR 1, AT1G76530, ERF104, AT4G37700,
U2.5, AT1G21010, AT2G35640, AT2G41130, AT2G28507, SDH1-2, AT3G18460, DES-1-LIKE, AT5G29550, MYB3R-3, AT3G10260, AT5G64190, AT1G18735, RS2Z32, AT5G26990, RGF2, AT2G21520, AT2G17930, AT1G07190, AT5G60570, LBD19, AT2G40995, RFI2, AT5G21105, FTM1,
MYB94, AT1G07485, AT1G45242, MAF5, CYP705A6, AT5G10190, APPR6, AT2G33910, BETA-VPE, AT5G09463, AT1G17345, AT3G03852, TPPD, AT1G09250, AOP1, ACYB-2, LBD25, GSTF6, FCLY, PP2-B14, DELTA-OAT, AT3G18620, CIP7, ABCA1, OBF5,
EM1, AT3G04360, AT1G07170, AT3G45851, AT3G62850, AT3G62990, APRR4, AT4G08450, HCF152, AT2G23820, AT5G59610, MYB102, AT4G25150, AT5G52530, AT5G06990, CAF1b, AT1G17940, SRF2, HWI1, ftsh3, AT2G19460, AT2G36410, AT5G50140, HCF164, AT2G13975,
AT5G52480, URH1, CYCT1;3, AT2G31820, AT1G54010, AT3G14830, AT5G05320, FRD3, PIP5K1, AT1G48100, AT4G02325, SAC51, AT1G23910, CRK38, VIK, AT3G60410, AT3G13560, MYB30, AT5G57200, AT5G04310, AT1G15610, AT3G62422, CSLB01, AT1G22810, AT4G30730,
cpHsc70-2, AT1G02360, AT5G37730, AT3G25610, AT5G45510, AT1G77190, EMB2453, IMB1, AT4G09130, AT5G48657, AT4G40070, AT2G25190, Mfl1, AT3G16565, 3BETAHSD/D1, AT2G27900, AT3G04854, AT5G39581, HSP101, AT1G80831, AT1G55770, AT2G05790, IGMT4, HEMC, PDF1,
AT1G17450, AT5G54170, AT1G29730, UXS6, AT1G66060, AT1G51840, HB-2, GAE1, SYP43, AT1G77270, ATSYTF, CRK11, AT4G15430, AT4G35070, PSBP-1, IAMT1, AT4G12060, AT5G46890, AT4G27875, AT5G58100, AT5G60320, AT3G17152, AT3G01190, REP, CCX4,
AT3G27390, CNGC17, AT3G59230, AT1G65750, AT5G15260, AT1G46192, AT5G21940, AT3G57110, AT4G28088, AT1G63205, AT3G21450, CYP87A2, LBD26, AT2G01034, AT2G22220, AT1G54445, LCR24, AT5G65620, AT2G24160, AT5G39790, PEPKR1, PARG2, UGT71D1, RBL4, AT2G43890,
AT2G23360, AT2G21340, EMB3012, AT2G40020, AT2G13940, AT5G57000, GAPA-2, RBP31, RECQSIM, AT3G28480, ARF2, AT4G29560, ZFP1, XTH2, AT4G39952, PSBY, ATHXK4, AT2G43180, SNC1, AT5G35540, CAMS1, SPPA, AT1G49290, AT3G20760, AT3G61300,
PK3, MSRB7, IAA7, AT2G46150, ENODL5, AT1G57840, CYP705A24, AT3G23175, AT1G69050, AT2G18560, AT4G10507, AT5G42830, AtRZ-1b, AT3G03680, AT5G45590, AT5G01980, AT3G54290, AT5G07310, RLP5, AT5G63168, AT1G31550, ZWI, PEPC1, AT2G24600, AT1G69526,
SOX, AT5G58740, AT2G39580, RK1, AT5G09461, AT3G59730, FC2, AT2G02440, ABCC11, WRKY49, AT3G13040, AT1G35545, AT5G46910, EDA10, UKL2, EMB2766, AT2G22335, AT2G39540, BOR4, AT5G67455, WIH2, AT1G10417, AT3G07900, AT5G57760, CID9,
GAD4, AT2G20835, AT4G26542, AT1G51620, AT3G56060, AT1G66890, AT3G55605, AT5G17410, AT1G59740, LCV2, AT4G27620, AT5G12000, LCR37, AT3G51710, AT4G13495, AT1G22550, AT1G61850, AT1G51805, AT5G24735, VSR4, AT5G41765, EMB25, AT1G06640, AT5G67350, AT1G72250,
AT1G51310, PSI-P, MYBL2, AT5G37872, ATOBGM, AT5G48900, ERF53, AT1G71810, AT1G77746, AT5G17740, AT4G36600, AT5G27037, AT1G44920, LOV1, AT4G26830, AT5G35460, ZFN2, XPO1A, AT3G49270, AT1G69430, AT2G33970, AT3G18840, TGA6, AT1G70100, AT5G44680,
HY5, AT3G03845, AT2G23171, AT3G26720, MOR1, TRFL10, CYP72A8, AT5G64880, AT1G43140, ATXRCC1, AT5G10890, AT3G17190, CHX17, AT3G29260, TAT3, AT2G38680, AT3G17550, AT1G03740, AT4G27120, TFL1, AT3G58600, AGL57, AT1G79980, AT5G45280, AT5G51812,
AT4G13500, MIR168b, AT1G23350, PUM21, AT3G07450, AGL16, AT2G32275, AT4G19985, GTL1, AT2G14830, AT1G67680, ZIP9, ZFP4, AT5G32520, AT1G48268, AT3G58180, AT1G03457, SEP1, AT5G22890, WRKY48, NAC070, PEN1, EDA2, AT5G63300, AT1G22540,
NDT1, UVH1, AT2G28810, UCC2, FRUCT5, PER4, AT5G56370, AT1G21730, AT4G22030, AT3G50160, AT1G61260, AT5G62560, AT2G44390, AT3G47530, HGL1, AT5G58150, ATTPPA, AT3G48710, GRF6, GXMT1, RR10, MORF6, AT1G09870, AT5G41420, EXO70H5,
AT5G59990, AT4G01860, AT1G47950, EDA24, AGL29, AT4G26940, GolS4, LAC14, KAN3, OVA6, ABCG1, NDPK1, CSN5B, AT5G17100, AT4G28440, AT3G60580, XEG113, DCL4, AT1G34470, AT3G18360, AT5G03700, PLP5, AT4G21250, AT3G04500, AT4G15450,
AT3G16700, AT5G24740, SETH6, CAP1, PCAP1, AT1G05400, AT1G03030, AT3G54270, ACS5, FAS4, AUD1, MPK2, AT5G38990, AT1G67240, CSN6A, GRP14, AT5G44230, AT5G60580, AT3G19320, RAD9, AT1G04280, SWEET7, ESK1, AT3G29034, AT5G21950,
AT5G46950, CHY1, JAZ10, BZIP53, AT1G05650, SDR3, AT4G09540, AT1G22800, PRT6, AT5G07900, AT2G21480, AT5G06540, NRP1, EXO70B2, AT2G27420, AT2G28990, CRF3, ZIP2, AT3G55646, HERK1, AT3G55410, AT5G62710, MC7, MYB51, AT2G16940,
MIR397a, CHI, EDA18, AT5G23027, AT1G02391, UCP5, AT1G29710, OASC, AT5G54920, AT2G30766, AT2G37980, AT1G48980, SS2, AT1G47970, PMEPCRA, AT2G47720, AT5G24040, OTP84, AT3G53775, AT5G25070, AT1G55700, AT5G56260, AT3G12650, AT5G29024, CDS2,
BAM7, BT1, NRPB10, AT3G44060, AT5G57820, AT1G35340, CYP706A1, AT2G15830, SYP71, GSTU8, AT3G06070, MYB68, AT1G17640, FUT12, AT1G58225, GDH1, AT2G07190, AT5G28623, LOG6, AT5G41860, AT4G07950, MYB86, AT2G19220, MPK11, NIA2,
AT1G53610, AT4G10520, AT5G46550, AT2G47370, AT2G40910, AT1G16170, AT5G45350, AT2G02770, AT3G53840, AT5G05910, AT1G13470, KNAT1, MAX2, AT5G48500, NUDT20, CCT1, AT3G03280, EPF1, AT5G60310, AT2G18115, AT1G77790, AT2G29340, AT1G76070, UPL6, AT1G09400,
AT4G16850, LBD9, AT1G59725, scpl1, WRKY14, AT5G61890, PGP1, AT3G09000, AT2G45610, AT4G39230, GEA6, MYB67, AT5G37610, ARA4, MYB99, AT1G01453, AT3G24780, AT5G02615, NRPB4, AT2G28270, AGD2, AT1G70185, JAL34, AT5G58420, AT5G54148,
MYA1, SNL2, AT3G26747, AT5G48680, NRAMP6, AT5G19290, HEME1, MC2, AT5G20060, AT5G67610, AT4G00560, AT5G03320, AT5G11960, PLP6, AT5G46295, RAN1, AT4G23760, AT2G41780, AT5G55420, TPR1, RIN13, AT3G50376, LTI78, AT1G04150, AT4G21880,
AT4G25090, AT1G12380, CSLD2, NOP56, ATCHX13, CYP78A6, AT1G34060, ACLB-2, AT5G03010, HAOX1, AT2G30090, AT4G35240, AT4G21360, AT3G19055, AT3G48208, RR2, RHF2A, PUR ALPHA-1, AT1G68440, FAD7, WRKY47, AT1G54240, OFP8, EXPA23, AT3G23160,
AT1G43775, AT4G00500, AT5G54870, AT4G05310, DGK2, SUT4, AT3G13965, CO, AT1G09360, AT5G52965, AT5G06330, AT1G56540, AT1G15800, PRXCA, AT1G54035, AT5G59170, AT3G57890, AT3G02630, AT2G36930, AT2G23321, AT3G06440, AT3G27110, AT1G74790, AT4G21745, AT3G53100,
AT1G49560, AT2G39210, GAI, OZS1, MYB47, ML1, AT4G33980, DEK1, AT1G51970, emb1974, TI1, NIP4;2, AT1G29320, AT3G20640, GIL1, ABCB22, AT2G25430, NPG1, AT5G15110, OSB4, AT1G76360, AT5G01020, MYB96, AT4G04730, PTF1,
PUP15, PAS2, AT4G36500, AT3G23260, PAD3, EHD2, APC7, ECT10, AT3G30280, AT2G16530, AT1G29355, AT5G24430, HMG2, AT5G17590, AT2G28540, AT2G27650, AT1G69160, AT5G40620, RLK1, EDA4, AT5G40920, ZIP4, AT5G35930, AT4G14226, AT5G12360,
AT3G47040, AT3G19360, CPK2, TRXF1, ARI4, TIFY8, HB-12, PHYLLO, AT4G06700, AT2G12950, AT1G13050, AT5G03110, CYP84A4, SK32, AT1G05790, AT2G22030, AT5G65370, AT4G00780, MES15, ATRBP45C, SGT1A, MYB41, COP13, AT2G44500, SCPL51,
AT1G30690, EMB2813, P5CS1, AT3G52170, RWP1, AT3G15710, AT3G49400, PDE312, PKL, AT5G59540, AT4G37620, AT5G55460, RPT2a, ZAR1, AT1G01980, ERF6, iPGAM2, AT5G14940, AT5G11416, AT4G02370, EB1C, HSF3, AT3G04721, AT1G48640, TBL31,
AT5G27925, GSTU10, IREG3, AT3G61545, AT1G55221, AT5G18661, AT3G12040, AT5G42955, ATX2, AT1G61470, MUR4, MEF29, AT2G04070, MYB109, AGL31, AT1G76600, AT3G25600, AT5G06560, AT4G11300, BHLH92, AT1G06090, AT3G30300, TDX, APS4, AT1G72870,
AT5G51580, CYP96A4, OASB, AT5G53010, HXK2, AT5G39560, AT1G16510, CYP705A5, BAM1, ATL15, AT1G54890, AT2G20760, SAMC2, AT3G62580, ASL15, MCM3, NRPE5, AT1G35537, AHBP-1B, AT2G47950, AT3G07195, AT3G21310, IQD23, NHO1, AT5G43100,
NUDX13, AT4G26055, AT5G55830, AT5G44350, AT4G15070, ATH9, PFA-DSP2, AT5G46195, AT3G27230, CALS1, AT4G13760, AT5G51800, AT4G24265, NUDX23, AT2G44130, AT4G12360, AT5G07710, AT2G41000, CINV2, ACLA-2, SPA2, SUS5, AT1G06330, ALIS1, AT5G02670,
EMB3127, scpl28, AGF1, AT5G28465, AT4G26120, AT1G04645, GRI, EMB3114, PP2-B6, AT1G52050, AT4G14160, CYCA1;1, CYL1, AT1G74780, GAE6, AT2G43610, AT4G14780, AT1G77131, UXS3, AT1G33600, AT3G58020, AT4G12423, BOU, AT3G05550, AT2G42350,
HAT2, CORI3, AT4G01090, AT3G09720, CYP71B21, XTH29, PG2, AT5G19120, AT3G04700, UTr7, HK2, SCRL9, NDPK2, AT3G50050, AT5G40590, COBL5, RBP47A, MKS1, AHL18, AT2G37440, MYB21, AT1G50180, AT3G43240, GDI1, MYB108,
AT1G09620, ROH1, ATNTH1, AT1G16225, AT2G30600, AT5G56975, AT4G00920, CYCD3;1, AT4G26910, DWA3, AT3G62630, CER9, TEL2, AT5G49170, AT2G26390, AT2G34300, IAA28, AT5G41170, UBQ14, AT1G07580, TAF6B, pPLAIIIbeta, RUP1, AT5G38975, DML2,
LACS4, GATA16, MEE26, RLP13, AT1G21680, NPC5, AT5G18650, AT3G42690, AT5G01710, AT3G30187, AT2G28590, AT1G77750, AT5G49138, ATS3, GLR5, AT5G13470, AT3G53600, AT5G21100, XF1, AT1G19860, DR4, GLP6, PHT1;7, AT1G66190, AT3G57480,
AT1G77280, AT1G02260, AT1G11370, AT1G02740, AT4G25740, HAT22, 3BETAHSD/D2, AT2G17043, AT5G14860, SGT, HMA1, AT4G27850, AT1G29740, AT5G47390, WRKY60, AT5G28610, CPFTSY, AGL79, AT4G38260, AT5G39770, AT2G29220, DAR3, AT5G42620, AT1G10455, DIP2,
AT4G12270, AT3G21770, AT4G15975, ENGase85B, GOX3, LDOX, AT1G59790, AT1G51870, AT3G44070, NDT2, VLN1, GS1, MSH6, AT1G27170, MYB98, AT2G37290, AT4G35985, AT5G08540, RGXT3, AT3G60850, AT1G73930, AT3G60750, AT4G02340, RL2, OASA1,
AT3G22070, UBQ7, AT1G64185, AT3G12850, AT2G38630, AT1G21150, AT5G49555, RbcX1, DOX1, AT3G51620, RIF10, AT2G07788, NET1D, AT2G34360, AT5G34800, ALDH2C4, CKB3, KUP5, AT5G66310, AT5G48770, AT5G44574, GH9B17, AT4G32060, ALPHA DOX2, AT5G51780,
SIEL, AT1G32930, AT4G15715, AT1G02270, AT3G11920, FUS3, RLP37, AT5G44973, PROT2, SHP2, AT2G24300, AT3G56930, AT3G09040, RLP52, NAC032, AT3G43670, AT1G73200, HB4, AT5G25260, AT1G26380, GSL05, MAPKKK13, TRM21, TPS21, AT1G77420

Transcription factor: WRKY55 (AT2G40740)
